Organism: Rattus norvegicus
Source: Rat Genome Database disease ontology annotations
Evidence codes: ISO sequence orthology

Genes annotated directly (1):
- Gemin4 (gem (nuclear organelle) associated protein 4): ISO from OMIM; ISO from ClinVar PMID:25741868

Disease: neurodevelopmental disorder with microcephaly, cataracts, and renal abnormalities
An autosomal recessive intellectual developmental disorder that is characterized by global developmental delay, microcephaly, cataracts, and renal abnormalities and that has material basis in homozygous mutation of the GEMIN4 gene on chromosome 17p13.
Identifier: DOID:0081263
Synonyms: GEMIN4-RELATED CONDITION; NEDMCR; NEDMCR syndrome
Parent terms: is a autosomal recessive intellectual developmental disorder; is a microcephaly; is a kidney disease; is a cataract
